Organism: Homo sapiens
Source: miEAA, miRTarBase mature

microRNAs (229):
hsa-miR-6754-5p, hsa-miR-4689, hsa-miR-3184-3p, hsa-miR-33a-3p, hsa-miR-4674, hsa-miR-378h, hsa-miR-744-5p, hsa-miR-4645-5p, hsa-miR-1179, hsa-let-7a-2-3p, hsa-miR-4441, hsa-miR-27b-3p, hsa-miR-5194, hsa-miR-6756-5p, hsa-miR-511-3p, hsa-miR-493-3p, hsa-miR-6857-3p, hsa-miR-6132, hsa-miR-4650-5p, hsa-miR-24-3p, hsa-miR-649, hsa-miR-188-3p, hsa-miR-145-3p, hsa-miR-6894-5p, hsa-miR-6085,
hsa-miR-656-3p, hsa-miR-30a-5p, hsa-miR-1246, hsa-miR-6742-5p, hsa-miR-6752-5p, hsa-miR-1343-3p, hsa-miR-4673, hsa-miR-6757-5p, hsa-miR-378c, hsa-miR-6783-3p, hsa-miR-935, hsa-miR-378f, hsa-miR-3662, hsa-miR-1321, hsa-miR-3074-5p, hsa-miR-6811-5p, hsa-miR-3198, hsa-miR-4654, hsa-miR-338-3p, hsa-miR-422a, hsa-miR-6775-5p, hsa-miR-4755-3p, hsa-miR-6883-5p, hsa-miR-551b-5p, hsa-miR-4747-5p,
hsa-miR-4738-5p, hsa-miR-31-3p, hsa-miR-548e-5p, hsa-miR-6735-5p, hsa-miR-4728-5p, hsa-miR-378g, hsa-miR-224-3p, hsa-miR-3135b, hsa-miR-7843-5p, hsa-miR-6734-5p, hsa-miR-6738-5p, hsa-miR-520d-5p, hsa-miR-6747-5p, hsa-miR-5004-5p, hsa-miR-4664-5p, hsa-miR-6733-5p, hsa-miR-524-5p, hsa-miR-1288-3p, hsa-miR-378d, hsa-miR-544b, hsa-miR-4423-3p, hsa-miR-6742-3p, hsa-miR-4309, hsa-miR-378i, hsa-miR-27a-5p,
hsa-miR-3150b-3p, hsa-miR-939-3p, hsa-miR-766-5p, hsa-miR-4437, hsa-miR-4672, hsa-miR-485-5p, hsa-miR-4263, hsa-miR-4433b-3p, hsa-miR-6786-3p, hsa-miR-6873-5p, hsa-miR-3156-3p, hsa-miR-1269b, hsa-miR-3179, hsa-miR-3941, hsa-miR-504-3p, hsa-miR-5195-3p, hsa-miR-4698, hsa-miR-6512-3p, hsa-miR-6886-5p, hsa-miR-6079, hsa-miR-1295b-3p, hsa-miR-8069, hsa-miR-6836-5p, hsa-miR-18a-3p, hsa-miR-6088,
hsa-miR-6884-5p, hsa-miR-583, hsa-miR-7157-5p, hsa-miR-5582-5p, hsa-miR-3180-5p, hsa-miR-4740-5p, hsa-miR-320e, hsa-miR-29b-2-5p, hsa-miR-6842-5p, hsa-miR-4795-5p, hsa-miR-564, hsa-miR-493-5p, hsa-miR-92a-3p, hsa-miR-6737-5p, hsa-miR-6762-3p, hsa-miR-4515, hsa-miR-3158-3p, hsa-miR-2467-5p, hsa-miR-522-3p, hsa-miR-6858-5p, hsa-let-7c-3p, hsa-miR-647, hsa-miR-1269a, hsa-miR-5196-5p, hsa-miR-4436b-3p,
hsa-miR-6893-3p, hsa-miR-6821-5p, hsa-miR-7154-3p, hsa-miR-604, hsa-miR-4270, hsa-miR-877-3p, hsa-miR-144-3p, hsa-miR-3937, hsa-miR-6819-5p, hsa-miR-192-5p, hsa-miR-4651, hsa-miR-5090, hsa-miR-645, hsa-miR-6721-5p, hsa-miR-4668-5p, hsa-miR-4322, hsa-miR-149-3p, hsa-miR-4710, hsa-miR-4520-5p, hsa-miR-1296-3p, hsa-miR-6766-5p, hsa-miR-4444, hsa-miR-4301, hsa-miR-423-5p, hsa-miR-4784,
hsa-miR-5191, hsa-miR-3613-3p, hsa-miR-378a-3p, hsa-miR-6077, hsa-miR-145-5p, hsa-miR-490-3p, hsa-miR-3622a-5p, hsa-miR-5006-5p, hsa-miR-6882-3p, hsa-let-7g-3p, hsa-miR-577, hsa-miR-608, hsa-miR-6879-5p, hsa-miR-561-3p, hsa-miR-4739, hsa-miR-7110-5p, hsa-miR-4769-5p, hsa-miR-4481, hsa-miR-885-3p, hsa-miR-450a-1-3p, hsa-miR-1260b, hsa-miR-4467, hsa-miR-1256, hsa-miR-4632-5p, hsa-miR-3652,
hsa-miR-122-5p, hsa-miR-6768-5p, hsa-miR-610, hsa-miR-378b, hsa-miR-6720-5p, hsa-miR-1197, hsa-miR-5089-5p, hsa-miR-27a-3p, hsa-miR-765, hsa-miR-5011-5p, hsa-miR-190a-3p, hsa-miR-8063, hsa-miR-143-3p, hsa-miR-4487, hsa-miR-6813-5p, hsa-miR-4310, hsa-miR-4727-3p, hsa-miR-6739-5p, hsa-miR-3975, hsa-miR-466, hsa-miR-6835-3p, hsa-miR-3613-5p, hsa-miR-6778-3p, hsa-miR-3659, hsa-miR-7855-5p,
hsa-miR-6812-5p, hsa-miR-193b-3p, hsa-miR-1205, hsa-miR-18a-5p, hsa-miR-1914-3p, hsa-miR-4756-5p, hsa-miR-6511b-5p, hsa-miR-1260a, hsa-miR-6853-5p, hsa-miR-215-5p, hsa-miR-6785-5p, hsa-miR-3153, hsa-miR-4745-5p, hsa-miR-7-5p, hsa-miR-4316, hsa-miR-378e, hsa-miR-4781-5p, hsa-miR-3163, hsa-miR-6504-3p, hsa-miR-370-3p, hsa-miR-6852-5p, hsa-miR-4668-3p, hsa-miR-342-5p, hsa-miR-3184-5p, hsa-miR-4708-5p,
hsa-miR-3188, hsa-miR-4671-5p, hsa-miR-4430, hsa-miR-4770

microRNA set: LMNB2
